Organism: Schizosaccharomyces pombe
Source: PomBase single-locus phenotype annotations

Genes whose perturbation gives this phenotype (2):
- ura3 (dihydroorotate dehydrogenase): ura3delta (deletion, cell growth assay) PMID:28345447
- ure2 (nickel-dependent urease Ure2): ure2delta (deletion, cell growth assay) PMID:9339351

Phenotype: abolished cell population growth on urea nitrogen source
A vegetative cell population growth phenotype in which a cell population does not grow in a medium containing urea as the nitrogen source.
Identifier: FYPO:0004587
Synonyms: abolished vegetative cell population growth on urea nitrogen source; cell population growth on urea nitrogen source abolished
Parent terms: is a abolished vegetative cell population growth
